Organism: Homo sapiens
Source: PANTHER Pathway, Enrichment Map gene sets

Genes (2):
- PNPO (pyridoxamine 5'-phosphate oxidase)
- PSAT1 (phosphoserine aminotransferase 1)

Pathway: Pyridoxal-5-phosphate biosynthesis
Identifier: P02759
